Organism: Homo sapiens
Source: Human Phenotype Ontology gene annotations

Genes with this phenotype in their diseases (2):
- DHODH (dihydroorotate dehydrogenase (quinone)): postaxial acrofacial dysostosis (OMIM:263750)
- SLC12A2 (solute carrier family 12 member 2): Kilquist syndrome (OMIM:619080, 1/1)

Phenotype: Midgut malrotation
Identifier: HP:0005211
Parent terms: is a Intestinal malrotation
